Organism: Homo sapiens
Source: Enrichr library Rummagene transcription factors
Set type: gene sets mined from supplementary tables of open-access papers
Resource: https://rummagene.com/

Genes (14):
- CYB561 (cytochrome b561)
- EIF1 (eukaryotic translation initiation factor 1)
- HEXD (hexosaminidase D)
- KIF18B (kinesin family member 18B)
- KRTAP4-11 (keratin associated protein 4-11)
- KRTAP4-3 (keratin associated protein 4-3)
- KRTAP4-5 (keratin associated protein 4-5)
- MYCBPAP (MYCBP associated protein)
- PRR15L (proline rich 15 like)
- RSAD1 (radical S-adenosyl methionine domain containing 1)
- THRA (thyroid hormone receptor alpha)
- TOP2A (DNA topoisomerase II alpha)
- TRIM37 (tripartite motif containing 37)
- WIPF2 (WAS/WASL interacting protein family member 2)

Gene list: PMC10361959-41419 2023 5985 MOESM1 ESM.pdf-1493-THRA THRA
Study: PMC10361959
